microRNA set: UTP:glucose-1-phosphate uridylyltransferase activity (GO:0003983)
Species: Homo sapiens
Database: miEAA, GO Annotations indirect mature

microRNAs (6):
hsa-miR-16-5p, hsa-miR-218-5p, hsa-miR-193b-3p, hsa-miR-32-5p, hsa-miR-106b-5p, hsa-miR-15a-5p
